Organism: Mus musculus
Source: miEAA, miRPathDB GO Molecular function mature

microRNAs (2):
- mmu-miR-503-5p
- mmu-miR-664-3p

microRNA set: beta-catenin binding
